TG(22:4(7Z,10Z,13Z,16Z)/16:1(9Z)/22:6(4Z,7Z,10Z,13Z,16Z,19Z))
Homo sapiens, Harmonizome dataset HMDB Metabolites of Enzymes

Link: http://www.hmdb.ca/metabolites/HMDB54719
Set type: metabolite
Association: protein-metabolite associations by manual literature curation
Measurement: association by literature curation

Genes (34):
APOA1, APOA4, APOA5, APOB, APOC3, APOE, CD36, CEL, CES1, CETP, CPT1A, CPT1B, CPT2, DGAT1, DGAT2, LIPA, LIPC, LIPE, LIPF, LIPG, LPL, MGLL, MOGAT1, MOGAT2, MOGAT3,
MTTP, P4HB, PLB1, PNLIP, PNLIPRP1, PNLIPRP2, PNPLA3, PNPLA4, SLC27A1
